Organism: Homo sapiens
Source: Enrichr library Rummagene signatures
Set type: gene sets mined from supplementary tables of open-access papers
Resource: https://rummagene.com/

Labelled up (93):
- MBOAT1 (membrane bound glycerophospholipid O-acyltransferase 1)
- MMP3 (matrix metallopeptidase 3)
- GML (glycosylphosphatidylinositol anchored molecule like)
- PTGS2 (prostaglandin-endoperoxide synthase 2)
- SPP1 (secreted phosphoprotein 1)
- MMP13 (matrix metallopeptidase 13)
- IFITM3 (interferon induced transmembrane protein 3)
- HBEGF (heparin binding EGF like growth factor)
- THBD (thrombomodulin)
- CCL4L2 (C-C motif chemokine ligand 4 like 2)
- FCGR2B (Fc gamma receptor IIb)
- PYHIN1 (pyrin and HIN domain family member 1)
- MX1 (MX dynamin like GTPase 1)
- IL20RA (interleukin 20 receptor subunit alpha)
- DDR2 (discoidin domain receptor tyrosine kinase 2)
- CLEC7A (C-type lectin domain containing 7A)
- PHF11 (PHD finger protein 11)
- AKR1B15 (aldo-keto reductase family 1 member B15)
- CCL4 (C-C motif chemokine ligand 4)
- KRT6C (keratin 6C)
- CHI3L1 (chitinase 3 like 1)
- SPRR1B (small proline rich protein 1B)
- CXCL10 (C-X-C motif chemokine ligand 10)
- CXCR2 (C-X-C motif chemokine receptor 2)
- CXCL1 (C-X-C motif chemokine ligand 1)
- AKR1B10 (aldo-keto reductase family 1 member B10)
- S100A8 (S100 calcium binding protein A8)
- SERPINE1 (serpin family E member 1)
- IFITM2 (interferon induced transmembrane protein 2)
- FCGR2A (Fc gamma receptor IIa)
- SOCS3 (suppressor of cytokine signaling 3)
- OSMR (oncostatin M receptor)
- ITGA6 (integrin subunit alpha 6)
- IL6 (interleukin 6)
- IFITM1 (interferon induced transmembrane protein 1)
- CCL4L1 (C-C motif chemokine ligand 4 like 1)
- RALGPS1 (Ral GEF with PH domain and SH3 binding motif 1)
- RPTN (repetin)
- OLR1 (oxidized low density lipoprotein receptor 1)
- SERPINB1 (serpin family B member 1)
- PRSS12 (serine protease 12)
- TNFRSF18 (TNF receptor superfamily member 18)
- IFIT3 (interferon induced protein with tetratricopeptide repeats 3)
- S100A9 (S100 calcium binding protein A9)
- SAA2 (serum amyloid A2)
- MNDA (myeloid cell nuclear differentiation antigen)
- CXCL2 (C-X-C motif chemokine ligand 2)
- CCL3L3 (C-C motif chemokine ligand 3 like 3)
- IL33 (interleukin 33)
- MX2 (MX dynamin like GTPase 2)
- OAS2 (2'-5'-oligoadenylate synthetase 2)
- CYP7B1 (cytochrome P450 family 7 subfamily B member 1)
- CCL18 (C-C motif chemokine ligand 18)
- THBS2 (thrombospondin 2)
- ADAM8 (ADAM metallopeptidase domain 8)
- APOL1 (apolipoprotein L1)
- TSLP (thymic stromal lymphopoietin)
- EPGN (epithelial mitogen)
- IL19 (interleukin 19)
- KRT16 (keratin 16)
- SERPINB6 (serpin family B member 6)
- CLEC4D (C-type lectin domain family 4 member D)
- KRT6B (keratin 6B)
- ZBP1 (Z-DNA binding protein 1)
- CXCL3 (C-X-C motif chemokine ligand 3)
- CCL3L1 (C-C motif chemokine ligand 3 like 1)
- ACOD1 (aconitate decarboxylase 1)
- FCGR2C (Fc gamma receptor IIc (gene/pseudogene))
- IFIT1 (interferon induced protein with tetratricopeptide repeats 1)
- KRT14 (keratin 14)
- RTP4 (receptor transporter protein 4)
- CSF3R (colony stimulating factor 3 receptor)
- DUSP6 (dual specificity phosphatase 6)
- IGF2BP1 (insulin like growth factor 2 mRNA binding protein 1)
- MRC1 (mannose receptor C-type 1)
- HAS3 (hyaluronan synthase 3)
- WFDC12 (WAP four-disulfide core domain 12)
- LCN2 (lipocalin 2)
- CAPN2 (calpain 2)
- SAA1 (serum amyloid A1)
- STOM (stomatin)
- IFIT1B (interferon induced protein with tetratricopeptide repeats 1B)
- CCL3 (C-C motif chemokine ligand 3)
- CD14 (CD14 molecule)
- ISG15 (ISG15 ubiquitin like modifier)
- TRMT1 (tRNA methyltransferase 1)
- FPR3 (formyl peptide receptor 3)
- KRT6A (keratin 6A)
- APOL2 (apolipoprotein L2)
- BCL3 (BCL3 transcription coactivator)
- RNASE1 (ribonuclease A family member 1, pancreatic)
- FPR2 (formyl peptide receptor 2)
- CCL24 (C-C motif chemokine ligand 24)

Set: PMC6375258-peerj-07-6402-s007.xlsx-Genes Up In Caspase-8 KO skin-Unnamed 3
Study: PMC6375258
